WRKY21 (AT2G30590)
Arabidopsis thaliana, AGRIS AtRegNet

Unconfirmed direct targets, activated, PMID 25265867 (1):
VND7
